Organism: Homo sapiens
Source: miEAA, miRPathDB Reactome mature

microRNAs (1):
- hsa-miR-145-5p

microRNA set: Termination of O-glycan biosynthesis
